Organism: Homo sapiens
Source: ChEA3 tissue library, breast
Content: genes co-expressed with the factor in samples of this tissue

Co-expressed genes (300):
WFDC1, EIF4A2P5, TRPC5, OR4K1, RP11-572H4.1, AF241726.2, ZNF123P, CICP8, RPL23AP34, AC139712.2, RP11-48B3.2, OR52B3P, CTC-457E21.7, MTCO1P49, MTND2P7, RPS6P12, CTD-2057J6.1, ASS1P11, OR2F2, CLDND2, RP11-678D18.1, COPS5P1, AC073143.1, NENFP1, RP11-63E5.1,
RP11-80I15.1, RP11-577N1.2, RP11-14C10.2, GAL3ST3, RP11-413E6.2, RP11-434J24.2, SIGLECL1, RP11-79L9.2, JKAMPP1, RP11-622C24.1, POU3F4, RP11-540B6.2, HNRNPABP1, RP11-12D5.2, PHB1P17, ARL13A, RP11-655M14.14, LLNLR-271C9.1, RP11-19P22.7, CTD-2355J17.2, RP3-378P9.1, FAM90A8, RP11-598O8.1, OR4A11P, RP11-170N16.1,
RP11-123C5.5, FAM90A25P, VSIG8, IGHVII-65-1, RP11-83M16.1, AC006133.7, TCP10L2, RPL35AP, RP3-380C13.2, RP11-366M4.17, RP11-114M5.3, RHOXF2B, SOD1P2, RP11-748L13.2, RP3-378P9.2, NPHS2, OR55B1P, ALPG, PLCE1P1, TEX38, ITK, AVPR1B, SLC39A2, ACTRT2, LDLRAD1,
KCNJ13, GAS2L1P2, DNAJB5, PRSS54, RP11-107P7.1, RSL24D1P5, NPRL2, TEX13C, FAM47DP, SETP6, PRDX3P1, ARIH2, SETP20, TCP10L, CTC-360J11.4, AZGP1P2, RP11-435F13.2, RP11-435I3.1, TATDN2, IGKV2D-19, ST13P10, ST13P12, PYHIN5P, SLC5A9, RP11-11M20.2,
SLC22A24, RP4-663N10.2, U82671.8, ZNF80, CDC42P4, EPO, TRAV17, RP11-308D16.1, RPL7P46, C16orf46, RP11-823P9.3, SMTNL2, OR5W2, AC096579.13, CH25H, RPL35AP3, FOXD4L3, AC127383.1, OR56A5, RP11-1O7.1, ZNF575, NOA1, RP11-66C24.1, MARK2P10, TTC16,
KRTAP5-6, KRT82, TCEA1P1, RP11-597A11.4, RP11-476I15.6, RPS8P3, RP11-640I15.2, OPN1MW, NPIPA5, MRPS36P5, AC005229.7, RP11-180P8.5, RP11-456J20.2, CTC-303L1.1, RPL12P8, IGHVII-49-1, PSMA2P1, CINP, RP11-218D6.3, CFAP73, STX8, TBX20, RP11-114M5.1, CH507-236L23.4, FP325331.1,
PTPRH, OR1J4, SNX29P1, RP11-39H3.1, RPL21P6, DPRXP4, STYXL2, KB-1683C8.1, OR10A6, GXYLT1P1, PPP1R2P6, ZNF965P, RP11-142L1.3, EMC9, CYCSP20, CNTN2, OR1D2, OR5G5P, MRPL2P1, PARP12, PLCZ1, ARID3C, DIS3L2P1, RPL31P41, AC008427.2,
HOXD3, SV2C, CTC-471J1.10, SLITRK1, CHD5, MRPL2, OR10S1, GAPDHP15, CCNY, ACOXL, FAM90A28P, TTC29, ZSWIM5P2, THSD7A, IGKV1D-17, AC018463.5, BMS1P16, AXDND1, RP11-347H15.5, KRABD2, DIRC3, TRBV9, PRAMEF34P, RP11-160C18.2, RP11-757O6.7,
RP11-93O14.1, RP11-490K7.4, GH2, RP11-548K12.5, RP11-690C23.3, CTBP2P1, OR2Y1, RP11-440I14.4, RPL7L1P13, OR4C7P, GPR142, NFX1, ZIK1, RP11-269M20.1, TCEAL7, TRIM21, SYNE1, URGCP-MRPS24, OR5H3P, MS4A4E, RP1-161C16.1, HCK, EEF1GP5, TOMM22, FBXL9P,
HIGD1B, BUB3P1, TMEM239, FUT2BP, RP11-114H7.2, RP11-486A14.1, GAPDHP14, KATNBL1P4, MAP6, TIGD6, SLAMF7, KIAA2012, FMO11P, RP11-501C14.7, AC002519.6, KCNIP3, RPS6P25, DRGX, RP11-690C23.5, OR5W1P, RPLP1P6, CLEC20A, CTC-235G5.2, GOLGA2P9, KRTAP10-4,
IL36B, RP11-120J4.1, CYP2W1, RP11-58A17.2, UBE2MP1, RPEP1, CICP11, RP11-536C10.10, BACC1, CNPY1, RP11-8J23.1, RPL5P9, ABCB11, WBP11P1, RP11-114H24.2, FTLP4, NF1P9, AC005336.5, RP11-357G3.2, RP11-402P6.9, RP1-202I21.3, AC104306.1, CTD-3233P19.7, MTND1P6, AP000949.1,
RP1-8B22.2, MBL1P, RPL7AP7, FAM90A20, FRG2, ENPP7P1, FIRRM, HUNK, RPL12P43, SAGE3P, AC097711.1, CDK11B, DRC11L, NRTN, CHCHD3P1, OR13D3P, UTS2, OR5M9, CDRT15L2, TNFSF12-TNFSF13, STX18, TRPT1, ANKLE1, RPL35P5, PTPRO

Transcription factor: OLIG2 (oligodendrocyte transcription factor 2)
